Disease: brain ischemia
Species: Xenopus laevis
Database: Alliance of Genome Resources disease annotations
Description: An ischemia that is characterized by insufficient blood flow to the brain to meet metabolic demand.
Identifier: DOID:2316
Synonyms: brain ischemias; Cerebral Hypoperfusion; cerebral ischemia; Cerebral Ischemias; Ischaemic encephalopathy; ischemic encephalopathies
Parent terms: is a ischemia; is a cerebrovascular disease
Child terms with annotated genes: transient cerebral ischemia (17); brain infarction (118); Brain Hypoxia-Ischemia (1)
Evidence codes: IEA electronic annotation

Associated genes (47):
- igf1.L (insulin like growth factor 1 L homeolog): implicated via orthology, IEA based on IGF1 (Hsa)
- ptgs1.S (prostaglandin-endoperoxide synthase 1 S homeolog): marker via orthology, IEA based on PTGS1 (Hsa)
- acvr2b.S (activin A receptor type 2B S homeolog): marker via orthology, IEA based on ACVR2B (Hsa)
- tf.L (transferrin L homeolog): implicated via orthology, IEA based on TF (Hsa)
- anxa1.2.L (annexin A1 gene 2 L homeolog): implicated via orthology, IEA based on ANXA1 (Hsa)
- il6.L (interleukin 6 L homeolog): implicated via orthology, IEA based on IL6 (Hsa)
- crp.4.L (C-reactive protein, pentraxin-related, gene 4 L homeolog): implicated via orthology, IEA based on CRP (Hsa)
- nppa.L (natriuretic peptide A L homeolog): implicated via orthology, IEA based on NPPA (Hsa)
- cat.3.L (catalase, gene 3 L homeolog): implicated via orthology, IEA based on CAT (Hsa)
- angpt1.S (angiopoietin 1 S homeolog): implicated via orthology, IEA based on ANGPT1 (Hsa)
- nppa.S (natriuretic peptide A S homeolog): implicated via orthology, IEA based on NPPA (Hsa)
- serpine1.S (serpin peptidase inhibitor, clade E (nexin, plasminogen activator inhibitor type 1), member 1 S homeolog): implicated via orthology, IEA based on SERPINE1 (Hsa)
- igf1.S (insulin like growth factor 1 S homeolog): implicated via orthology, IEA based on IGF1 (Hsa)
- anxa1.S (annexin A1 gene 1 S homeolog): implicated via orthology, IEA based on ANXA1 (Hsa)
- crp.2.L (C-reactive protein, pentraxin-related, gene 2 L homeolog): implicated via orthology, IEA based on CRP (Hsa)
- tf.S (transferrin S homeolog): implicated via orthology, IEA based on TF (Hsa)
- csf3.S (colony stimulating factor 3 S homeolog): implicated via orthology, IEA based on CSF3 (Hsa)
- plat.L (plasminogen activator, tissue L homeolog): implicated via orthology, IEA based on PLAT (Hsa)
- igf2.S (insulin like growth factor 2 S homeolog): marker via orthology, IEA based on IGF2 (Hsa)
- hsp90aa1.L (heat shock protein 90kDa alpha family class A member 1 L homeolog): marker via orthology, IEA based on HSP90AA1 (Hsa)
- fgf1.S (fibroblast growth factor 1 S homeolog): implicated via orthology, IEA based on FGF1 (Hsa)
- fgf1.L (fibroblast growth factor 1 L homeolog): implicated via orthology, IEA based on FGF1 (Hsa)
- angpt1.L (angiopoietin 1 L homeolog): implicated via orthology, IEA based on ANGPT1 (Hsa)
- gsn.S (gelsolin S homeolog): marker via orthology, IEA based on GSN (Hsa)
- cat.3.S (catalase, gene 3 S homeolog): implicated via orthology, IEA based on CAT (Hsa)
- cat.2.S (catalase, gene 2 S homeolog): implicated via orthology, IEA based on CAT (Hsa)
- cat.L (catalase, gene 1 L homeolog): implicated via orthology, IEA based on CAT (Hsa)
- mdk.S (midkine S homeolog): implicated via orthology, IEA based on MDK (Hsa)
- anxa1.L (annexin A1 gene 1 L homeolog): implicated via orthology, IEA based on ANXA1 (Hsa)
- mdk.L (midkine L homeolog): implicated via orthology, IEA based on MDK (Hsa)
- anxa1.3.S (annexin A1 gene 3 S homeolog): implicated via orthology, IEA based on ANXA1 (Hsa)
- csf3.L (colony stimulating factor 3 L homeolog): implicated via orthology, IEA based on CSF3 (Hsa)
- inhba.S (inhibin subunit beta A S homeolog): implicated via orthology, IEA based on INHBA (Hsa) | marker via orthology, IEA based on INHBA (Hsa)
- anxa1.2.S (annexin A1 gene 2 S homeolog): implicated via orthology, IEA based on ANXA1 (Hsa)
- cat.2.L (catalase, gene 2 L homeolog): implicated via orthology, IEA based on CAT (Hsa)
- gsn.L (gelsolin L homeolog): marker via orthology, IEA based on GSN (Hsa)
- crp.L (C-reactive protein, pentraxin-related L homeolog): implicated via orthology, IEA based on CRP (Hsa)
- crp.2.S (C-reactive protein, pentraxin-related, gene 2 S homeolog): implicated via orthology, IEA based on CRP (Hsa)
- inhba.L (inhibin subunit beta A L homeolog): marker via orthology, IEA based on INHBA (Hsa) | implicated via orthology, IEA based on INHBA (Hsa)
- epo.S (erythropoietin S homeolog): implicated via orthology, IEA based on EPO (Hsa)
- anxa1.3.L (annexin A1 gene 3 L homeolog): implicated via orthology, IEA based on ANXA1 (Hsa)
- serpine1.L (serpin peptidase inhibitor, clade E (nexin, plasminogen activator inhibitor type 1), member 1 L homeolog): implicated via orthology, IEA based on SERPINE1 (Hsa)
- il6.S (interleukin 6 S homeolog): implicated via orthology, IEA based on IL6 (Hsa)
- igf2.L (insulin like growth factor 2 L homeolog): marker via orthology, IEA based on IGF2 (Hsa)
- epo.L (erythropoietin L homeolog): implicated via orthology, IEA based on EPO (Hsa)
- acvr2b.L (activin A receptor type 2B L homeolog): marker via orthology, IEA based on ACVR2B (Hsa)
- proz.L (protein Z, vitamin K-dependent plasma glycoprotein L homeolog): implicated via orthology, IEA based on PROZ (Hsa)

Further genes annotated to more specific terms (118):
a2m.S, ace.L, adm.L, adm.S, agxt2.L, agxt2.S, alb.L, alb.S, aldh2.L, alox5ap.L, alox5ap.S, apoa5.L, apoa5.S, apob.L, apob.S, apoe.L, apoe.S, app.L, app.S, bcl2l2.L, bcl2l2.S, bhmt.L, brinp3.L, brinp3.S, cbs.L,
cbs.S, cfh.L, cfh.S, cxcl10.L, cxcl10.S, cyp2r1.L, cyp2r1.S, ercc1.L, f12.L, f2.L, f2.S, f5.L, f7.S, folh1.L, gch1.L, gch1.S, got1.S, gpx3.L, gpx3.S, grin1.L, grin1.S, hif1a.L, hif1a.S, hmgb1.L, hmgb1.S,
hmox1.L, hmox1.S, hnf1a.L, hnf1a.S, htra1.L, htra1.S, itga9.L, kalrn.L, kalrn.S, kcnn4.L, kcnn4.S, lipg.L, lipg.S, lta.L, lta.S, ltc4s.2.L, mhc1-uaa.L, mmp9.2.L, mmp9.2.S, mmp9.S, mthfr.L, mthfr.S, mtr.L, myrf.L, myrf.S,
nampt.L, nampt.S, ncam1.L, ncam1.S, notch3.L, notch3.S, ntrk2.L, ntrk2.S, park7.L, park7.S, pdx1.L, pdx1.S, phactr1.L, phactr1.S, pla2g7.L, pnpo.S, pon2.L, pon2.S, prkcg.L, prkcg.S, pros1.L, pros1.S, ptgis.L, rbp4.L, rbp4.S,
serpinf1.L, shh.L, shh.S, slc12a2.L, slc12a2.S, sod1.L, sod1.S, sos1.L, sos1.S, tbxas1.L, tbxas1.S, tnf.L, tnf.S, tnfrsf11b.L, tnfrsf11b.S, tomm40.L, tomm40.S, tyms.L
